Set: mmadhc
Organism: Homo sapiens
Source: Harmonizome dataset GeneRIF Biological Term Annotations
Set type: biological term
Association: gene-biological term associations from literature-supported statements describing functions of genes
Measurement: association by literature curation
methylmalonic aciduria (cobalamin deficiency) cblD type, with homocystinuria. This gene encodes a mitochondrial protein that is involved in an early step of vitamin B12 metabolism. Vitamin B12 (cobalamin) is essential for normal development and survival in humans. Mutations in this gene cause methylmalonic aciduria and homocystinuria type cblD (MMADHC), a disorder of cobalamin metabolism that is characterized by decreased levels of the coenzymes adenosylcobalamin and methylcobalamin. Pseudogenes have been identified on chromosomes 11 and X.[provided by RefSeq, Nov 2008] (NCBI Entrez Gene Database, 27249)

Genes (2):
MMACHC MMADHC
